Organism: Macaca mulatta
Source: Gene Ontology annotations
Aspect: biological process
Evidence codes: IEA electronic annotation; ISS sequence or structural similarity

Genes annotated directly (3):
- GSN (gelsolin): involved in, IEA; ISS
- VIL1 (villin 1): involved in, IEA
- SCIN (scinderin): involved in, IEA

Further genes annotated to more specific terms (22):
VILL, TMOD1, CAPZA1, TMOD3, ADD1, LMOD2, TMOD4, AVIL, FLII, EPS8, CAPZA3, CAPZB, LMOD3, TMOD2, ADD2, TLR9, LMOD1, ADD3, LOC695267, TWF1, CAPZA2, CAPG

GO term: actin filament capping
The binding of a protein or protein complex to the end of an actin filament, thus preventing the addition, exchange or removal of further actin subunits.
Identifier: GO:0051693
Parent terms: is a negative regulation of actin filament depolymerization; is a negative regulation of actin filament polymerization
Child terms with annotated genes: barbed-end actin filament capping (18); pointed-end actin filament capping (7)
